regulation of ryanodine-sensitive calcium-release channel activity
Xenopus laevis, Gene Ontology annotations

Any process that modulates the activity of a ryanodine-sensitive calcium-release channel. The ryanodine-sensitive calcium-release channel catalyzes the transmembrane transfer of a calcium ion by a channel that opens when a ryanodine class ligand has been bound by the channel complex or one of its constituent parts.

Identifier: GO:0060314
Parent terms: is a regulation of transmembrane transporter activity; is a regulation of release of sequestered calcium ion into cytosol
Child terms with annotated genes: negative regulation of ryanodine-sensitive calcium-release channel activity (1)
Aspect: biological process
Evidence codes: IMP mutant phenotype; ISA sequence alignment

Genes annotated directly (2):
- fkbp1b.S (FKBP prolyl isomerase 1B S homeolog): acts upstream of or within, IMP PMID:9857007
- fkbp1a.L (FKBP prolyl isomerase 1A L homeolog): acts upstream of or within, IMP PMID:9857007; ISA PMID:11341768
